# leukotriene production involved in inflammatory response

Organism: Rattus norvegicus
Source: Gene Ontology annotations
Aspect: biological process
Evidence codes: ISO sequence orthology

The synthesis or release of any leukotriene following a stimulus as part of an inflammatory response, resulting in an increase in its intracellular or extracellular levels.

Genes annotated directly (2):
- Alox5ap (arachidonate 5-lipoxygenase activating protein): acts upstream of or within, ISO
- Alox5 (arachidonate 5-lipoxygenase): acts upstream of or within, ISO

Identifier: GO:0002540
Parent terms: is a arachidonate metabolite production involved in inflammatory response
